PFOCR Pathways 2023
Organism: Homo sapiens
Source: Enrichr
Each entry lists genes read from a pathway figure of a published paper.

ATF2, MAPKAPK3, NFATC4, MPDZ, IGF1R (PMC3525180 F3)
KIF16B, SMO, LRP6, LRP5, PVR, CBL, EGFR (PMC3181488 F2)
SMAD2, EGF, CCND1, CDH1, CAV1, TP53, TCF4, EGFR (PMC3527539 F7)
BAD, XIAP, FAS, BCL2, BAX, FADD, GIP, BID (PMC3527608 F6)
ATE1, UBR5, UBR4, UBR2, UBR1, CP, NTAN1 (PMC3527701 F2)
SMAD3, SMAD2, BMPR2, SMAD5, SMAD4, WNT3A, SMAD1, TGFBR2 (PMC3527886 F2)
SMAD3, LATS2, LATS1, SMAD2, SMAD4, MST1, TBR1, SMAD7 (PMC7139637 F3)
TRADD, BAX, FADD, TNF, BID (PMC3528293 F1)
GAPDH-PS15, ATG7, MTOR, GAPDH, ATG13, CS (PMC3528566 F2)
MTHFD1, MTHFR, PHGDH, TYMS, DHFR (PMC5518849 F1)
SMAD3, SMAD2, SMAD4, FURIN, CCN2 (PMC3529568 F1)
ATF2, JUN, FSHB, SRF, FOS (PMC3529762 F11)
AR, RXRA, CPT2, ACOX1, CYP2E1 (PMC3531239 F5)
IL4, IL4R, IL13, STAT6, IL13RA1, IL13RA2 (PMC3531868 F1)
RNF11, RELA, TRAF5, TRADD, TAX1BP1, TNF, TRAF2, ITCH (PMC3532050 F1)
CYLD, SHARPIN, TRAF5, OTULIN, TRADD, TNF, TRAF2, TAB2 (PMC4506786 F1)
CASP9, CASP12, CASP2, BAX, CASP3, ATR (PMC3532179 F1)
SMAD3, SMAD2, SMAD4, TIMP1, PLG, CCN2, TGFBR2 (PMC3532456 F2)
PRX, TXNIP, NOX4, PDX1, AKT2, MAFA (PMC3532876 F2)
GSK3B, APC, LRP6, LRP5, PTEN, DISC1, CDC42 (PMC3533361 F1)
ATG3, ATG101, BNIP3, ULK1, ATG7, ATG14 (PMC4376961 F3)
GSK3B, LBP, BAX, CD14, PDK1, TLR4 (PMC5467070 F1)
TLR2, TLR1, TLR9, TLR7, TLR6, ATG7, ATG5, TLR3 (PMC3534236 F3)
SMAD3, SMAD2, SMAD4, SIAH2, SMAD7 (PMC3534992 F7)
CYP2B6, CYP2B10, LBP, CD14, RXRG, SOD3, TLR4, PAPSS2 (PMC3534995 F2)
FES, TFR2, HFE, PCBP1, STEAP3 (PMC3535349 F2)
ZAP70, LCK, APC, CD28, PDK1, ITK (PMC7003858 F4)
SFRP4, GSK3B, APC, FZD8, TNKS, FZD7, LRP6, LRP5 (PMC3536347 F1)
GSK3B, APC, LRP6, LRP5, SOST, DKK1 (PMC3536347 F2)
CD86, CD40, IL6, CD80, TLR9, BCL2, MCL1 (PMC3538326 F7)
FRAT1, APC, LPL, LRP6, LRP5, SOST, RUNX2 (PMC4693579 F2)
HRK, DAXX, CASP6, CAD, BAD, CASP2, ME1, TRAF2 (PMC6861914 F7)
SOCS3, SOCS1, IRS1, IRS2, PDK1 (PMC3539134 F2)
OAS3, STAT2, RSAD2, MX2, LY6E, IRF9 (PMC3539252 F3)
AR, EGR1, MAN2C1, PTEN, FKBP5, MTOR, EZH2 (PMC3539299 F1)
CASP8, DAP, JUN, FAS, CASP3, FADD, SQSTM1, BID (PMC3539742 F2)
MYD88, TOLLIP, IFIT3B, BAX, TIRAP, PIAS1, ELK1, IFIT3 (PMC3539953 F5)
FES, PC, MNT, PCX, FDX1, AMT (PMC6878006 F6)
PGK2, PGM3, PGK1, GAPDH-PS15, PGM2, GAPDH, PDC, PGM1 (PMC3542205 F5)
TGFB1, SMAD3, SMAD2, SMAD4, TGFBR1, FBN1, TGFBR2 (PMC3542934 F1)
